Organism: Homo sapiens
Source: DIANA-TarBase v9

Targets supported by CLASH (2):
- METTL17 (methyltransferase like 17)
- TBC1D9B (TBC1 domain family member 9B)

Targets supported by HITS-CLIP (246):
H2BC6, APPL2, H2BC21, SRGAP1, PHIP, UXS1, MRPS9, ENSG00000286905, FBXO3, USP19, MYOF, C2CD4C, TRIP12, ABL2, FRMPD3, PUDP, ZNF654, BCL9L, CTCF, PRRC2B, HSPA13, L1CAM, MET, PHLDA2, KCNJ8,
ANPEP, FKBP8, EIF4G3, LRRC8A, KIF2A, NUP93, SLC38A2, TAF4B, ENSG00000287694, THBS1, IPO13, RAPGEF1, ZMAT2, SEPTIN2, PDZRN3, PTX3, HSPA2, ENSG00000272897, WASL, LOC128031837, LYST, BAZ2A, ENSG00000285953, PYGB, GPS1,
ZSCAN20, UCHL5, AKAP13, KLHDC1, CNTNAP4, VPS39, FLNA, HUWE1, FOSL2, KIAA0319, NTM, PHACTR1, GET3, BCL2L1, MYH9, RAP1GDS1, SUOX, SYT4, ARFGAP3, YLPM1, UBXN1, USP34, APH1A, TWF2, CSRP1,
QSER1, ACYP2, IFFO2, DENND4B, ENTREP3, PDCD6IP, KMT2B, RBM27-POU4F3, MACF1, ZBTB2, IQCJ-SCHIP1, STAT5B, ARNT2, STIP1, INTS1, KIAA1217, CENPI, CHD8, SEL1L3, H3-3B, BRF1, MOB3A, TGFBRAP1, ZC3H18, SYNGAP1,
KPNA1, FAT1, TTC14, FZR1, MIDEAS, H2BC13, CENPF, AAK1, ARIH1, ANKRD46, PABPC3, THSD4, NEFH, RNASEH1, HMGXB3, KRIT1, OLIG1, MDN1, ZSWIM8, ZBTB20, AGAP2, DCTD, DDX5, FOSL1, ANKRD18A,
DOT1L, CHST1, PSD4, MTA1, TRAPPC8, CELF1, NONO, INTS6, PITPNB, RTL8B, GTF3C5, U2AF2, ASH1L, CCNQ, TRABD, LAMA4, MAGEH1, PNPLA6, ACTRT3, NRXN1, SMC1A, TP53BP1, C11orf87, CELSR2, CGNL1,
WWC3, LMNA, HAUS8, RAPGEF4, SUDS3, PXN, BTBD6, C11orf96, VAMP3, TRRAP, ZFY, PSMD9, EXOSC10, MACO1, EIF2S3B, DDX42, ZNF516, PSMD2, SPTAN1, PGM2L1, UBA1, CD164, NACC1, MT-ND4, PSPC1,
RFTN1, ODC1, ZNF281, VEZT, HPCAL1, SS18, MED12L, HP1BP3, WBP11, CLK2, ARFGEF1, PPP4R3A, RBM27, HEATR5B, TCEAL7, SCHIP1, UTY, PGLS, UFSP2, TEAD1, KPNA6, BUB1, H2BC15, ARL5B, KCNQ5,
GREB1, RNF207, HDAC1, DIP2C, NF1, SND1, H2BC4, ENSG00000173366, NOP14, CCT2, SMARCA4, IQSEC1, H2BC17, CSTF1, ENSG00000256950, TUBD1, ZFHX3, ENSG00000289027, SPAG9, VEGFA, IFFO1, MVB12B, PALM2AKAP2, PPP6C, DEGS2,
VPS26A, MAGEE1, IGSF3, TRPS1, MARCHF8, SCAF11, DKK2, COPG2, AMFR, SERPINH1, HAT1, GPATCH4, KIF21A, EIF2AK4, NCAM1, PLEKHB1, BSN, NOC3L, VPS35, RBM25, FOS

Targets supported by HITS-CLIP, PAR-CLIP (5):
ECPAS, H2BC5, POU3F3, IL1RAP, H2BC11

Targets supported by PAR-CLIP (126):
AHR, AKT1S1, ALG2, AP1G1, ARF1, ARRDC3, B4GAT1, CALM1, CCNI, CCT3, CDC7, CDYL, CHCHD10, CHD9, CHST7, CLEC2D, CLIP3, CNKSR3, COPS2, CPEB2, CREBZF, CTC1, CYS1, DCLRE1B, DDX21,
DDX39B, DEPDC7, DOCK7, EAF2, EEA1, EIF4E2, EIF4G1, EIF4G2, FECH, GNAS, GPI, H2BC3, H2BC7, H4C3, HADHA, HIF1A, HMCES, HMGA1, HMGB2, JMY, JPT1, KANSL1, KAT6A, KMT2D, LCOR,
LDHB, LIN54, LIN7C, LMNB1, LMO3, LOC112694756, LRRC10B, MAP3K15, MAP4, MAP7, MAP7D2, MAPKBP1, MBIP, MKNK2, MLEC, MTCL2, MTCL3, MXI1, MYLK3, MYPOP, N4BP2, NELFCD, NFATC3, NFYA, NUFIP2,
PAG1, PARP1, PARP9, PCBP1, PIM1, POGZ, PPP1R16B, PRKACA, PSMA5, PSMA6, PTCH2, PTPN12, PURA, RBL2, RBM14, RIC1, RNF10, RPL4, RPN2, SBF1, SDAD1, SEPTIN7, SFPQ, SH3PXD2A, SLBP,
SNX27, SNX8, SOCS5, SOX9, SRCAP, SYS1, TBL1XR1, TBL3, TCF4, TET2, TGIF2, TMPO, TSLIG3A, UBN2, UBQLN1, UPF3B, USP21, VLDLR, WRNIP1, WWP2, YTHDF3, ZFAND5, ZFP36, ZNF320, ZNF335,
ZNF536

microRNA: hsa-miR-191-3p
